PODXL
Homo sapiens, miEAA, miRTarBase mature

microRNAs (69):
hsa-miR-10a-3p, hsa-miR-124-3p, hsa-miR-1249-5p, hsa-miR-125b-5p, hsa-miR-1271-5p, hsa-miR-145-5p, hsa-miR-155-5p, hsa-miR-182-5p, hsa-miR-1825, hsa-miR-186-3p, hsa-miR-186-5p, hsa-miR-192-5p, hsa-miR-199a-5p, hsa-miR-199b-5p, hsa-miR-2114-5p, hsa-miR-215-5p, hsa-miR-26b-5p, hsa-miR-3064-5p, hsa-miR-3165, hsa-miR-34a-5p, hsa-miR-34c-5p, hsa-miR-3605-3p, hsa-miR-3652, hsa-miR-3677-3p, hsa-miR-3686,
hsa-miR-4264, hsa-miR-4292, hsa-miR-4308, hsa-miR-4430, hsa-miR-4446-3p, hsa-miR-4456, hsa-miR-4492, hsa-miR-4498, hsa-miR-449a, hsa-miR-449b-5p, hsa-miR-4505, hsa-miR-4694-3p, hsa-miR-4721, hsa-miR-4778-5p, hsa-miR-4797-3p, hsa-miR-5001-5p, hsa-miR-509-3-5p, hsa-miR-5093, hsa-miR-5195-3p, hsa-miR-520d-5p, hsa-miR-524-5p, hsa-miR-545-5p, hsa-miR-548au-3p, hsa-miR-5588-3p, hsa-miR-5589-5p,
hsa-miR-570-3p, hsa-miR-5787, hsa-miR-6079, hsa-miR-626, hsa-miR-6504-5p, hsa-miR-6507-5p, hsa-miR-6515-5p, hsa-miR-671-5p, hsa-miR-6779-3p, hsa-miR-6791-5p, hsa-miR-6797-5p, hsa-miR-6828-5p, hsa-miR-6842-3p, hsa-miR-6876-3p, hsa-miR-6880-5p, hsa-miR-762, hsa-miR-7847-3p, hsa-miR-8071, hsa-miR-96-5p
